GOBP_MEIOTIC_ATTACHMENT_OF_TELOMERE_TO_NUCLEAR_ENVELOPE
Mus musculus, MSigDB 2026.2.Mm, GO biological process

meiotic attachment of telomere to nuclear envelope

Exact source: GO:0070197

Members (7):
- Fbxo47 (F-box protein 47)
- Majin (membrane anchored junction protein)
- Rad21l (RAD21-like (S. pombe))
- Spdya (speedy/RINGO cell cycle regulator family, member A)
- Sun1 (Sad1 and UNC84 domain containing 1)
- Terb1 (telomere repeat binding bouquet formation protein 1)
- Terb2 (telomere repeat binding bouquet formation protein 2)
